ICD10:D531
Homo sapiens, DISEASES (Jensen lab), knowledge channel; confidence from 1 to 5

Genes annotated directly (2):
- CUBN (cubilin): confidence 5, MedlinePlus
- AMN (amnion associated transmembrane protein): confidence 5, MedlinePlus
